NR1I3 (nuclear receptor subfamily 1 group I member 3)
Homo sapiens, ChEA3 tissue library, upper GI

Content: genes co-expressed with the factor in samples of this tissue

Co-expressed genes (300):
GABRA4, NACA4P, GTF2A2, RPLP0P2, RPL12P38, DNAJC18, NUDT17, TARM1, CDH18, BLOC1S1, RP11-468E2.4, PCLAF, RP11-50D9.1, RPL36, GPATCH1, CSMD1, HIVEP1, RPS3AP26, SHARPIN, CCDC77, GOLT1B, EIF5AL1, RP11-486A14.1, MAD2L1, TYMS,
UPF3A, RPL11, ACOT13, TEFM, VBP1, RPL17P22, CTCFL, FITM2, RPS20, RHEB, MRPL22, NR2F1, RPL9P8, ZPBP2, HOXB13, RP11-492M23.2, MCMDC2, RPL30, CLEC2D, RP11-208P4.1, DACH1, RP11-722G7.1, GPR20, SEC61G, FABP2,
CLVS1, RP11-483G21.3, RPS21, COMMD3, COPS7B, RPL39, ATP5MG, TIMM10, SGO1, DND1, DTWD1, TRIM45, PCDHGB4, CKLF, EXOSC1, EXOSC8, HECW1, PABPC3, GDAP1L1, KIF20B, IFIT5, CXCR5, SAP18, PYURF, LRRC37B,
SNRPD3, GABRA2, ISCA2, DPP4, LSM1, MORN1, RPL32, PES1P2, VCAM1, CBLN2, RHNO1, LSM3, TSPAN12, CENATAC, HPCA, MOBP, RCHY1, AGBL5, LRP11, CCL5, BAIAP3, ZNF826P, MAPK7, OXTR, PRELID1P1,
CETN3, CD300E, GNG2, FMNL2, TMEM156, CFDP1, ATAD5, MGMT, NDUFS2, RPL14, RNF39, SUMO2, RPL38, MFF, DNAJB1, CTAGE4, CHRM5, ZNF260, MEIOC, RPL31P61, CRBN, AC098614.2, ZNF177, ELMO1, DET1,
RPS7P14, KCNG4, SPATS2, CCDC74BP1, HOXA6, CIRSR, LENG9, RPL21P39, RP11-302F12.1, RPS28, RP11-467L13.5, POLR2J, NUP42, MZT2B, BMP4, AC083873.4, ONECUT3, CRLF3, RPLP2, ZSCAN4, PUS3, CTAGE15, C2orf81, POU6F1, CTC-425K20.1,
RP11-586D19.1, STRC, SNRNP40, RAD9A, IGDCC4, MYLK3, UNC13C, TATDN3, MTND2P18, ZNF660, LSM5, TMEM258, RPS23P9, RPL34P1, SIRT4, HNRNPA1L3, MTND5P10, COPG2, TMSB15A, RP11-713H12.2, RPL35A, SMC4, RPL15, SNRPE, RENBP,
PLCXD2, RP11-12A20.6, PGPEP1, HDAC2, ESD, MRPS25, TRIM9, CSRNP2, RPA3, SLC39A3, MTND2P22, ANKEF1, ZNF362, RPS7P1, CCN6, ACY3, SPDYE21, B3GAT3, PTCD1, SYF2, RPL12P6, PCMTD2, LETM2, DNAL4, KLF2,
UBE2E3, AC254788.1, CCDC43, RBFOX1, RPS25, KIAA1143, LSM3P5, OR7G3, SCN1A, RP11-452N17.1, RP1-274L7.3, TRIM71, NMNAT1P4, ACE3P, PPIAL4G, HDIP1, CU104787.1, LL22NC03-30E12.10, BCAS3, PPP1R1AP2, RPS29P26, RP11-379J13.1, RP11-643N23.1, UBE3D, SAP30,
HNRNPA1P67, AC006548.26, OR11J5P, PRELID3BP2, RNF7, MTCO2P31, FGF7P2, FUNDC2, RP11-56P9.6, RP11-432M8.12, OR4L1, AC087499.8, DUSP29, KRTAP3-4P, RP11-817O13.1, MTMR7, MTCO3P7, MROH7, TICAM2, RP11-321E2.10, RP11-75A5.1, VN1R4, AC073135.7, KLF3P2, SEPTIN14P13,
SEPTIN14P3, SEPT14P9, KRTAP21-3, OR6Q1, PACRG, AC053503.2, FAM90A6P, TBC1D3P6, HMGN2P26, BMP6P1, RP11-213L8.1, RP11-272G22.1, COX6B1P2, FRG2GP, OR8H1, OR4F15, CTD-2557P19.4, MAP2K6, RP11-521F1.1, RP11-135M8__A.1, RP11-407A16.8, RP11-31A23.1, RP3-380C13.2, RP11-26C10.1, OR5D16,
RP11-89M20.1, RP11-317M22.1, ARL4D, CREB5, CYCSP12, TCF21, EIF4EBP2P1, RP11-485B17.9, ZCCHC13, IGLV3-26, IGLV3-30, RP11-139F9.1, RP11-528M18.3, RP11-643N23.2, SIGLEC29P, MEX3A, AC009237.4, H2AC1, AC007115.3, IGLV3-6, OR5AN1, CTD-2192J16.15, KRTAP9-2, RBPJP2, MTND6P14
